Disease: congenital nonspherocytic hemolytic anemia 5
Species: Mus musculus
Database: Alliance of Genome Resources disease annotations
Description: A congenital nonspherocytic hemolytic anemia that has material basis in homozygous or compound heterozygous mutation in the HK1 gene, which encodes a form of hexokinase, on chromosome 10q22.
Identifier: DOID:0051006
Synonyms: CNSHA5; HEMOLYTIC ANEMIA DUE TO HEXOKINASE DEFICIENCY; Hexokinase Deficiency Hemolytic Anemia; Nonspherocytic Hemolytic Anemia, due to Hexokinase Deficiency
Parent terms: is a autosomal recessive disease; is a congenital nonspherocytic hemolytic anemia; is a inherited metabolic disorder
Evidence codes: IEA electronic annotation

Associated genes (1):
- Hk1 (hexokinase 1): implicated via orthology, IEA based on HK1 (Hsa)
